GO term: EP4 subtype prostaglandin E2 receptor binding
Species: Mus musculus
Database: Gene Ontology annotations
Description: Binding to an EP4 subtype prostaglandin E2 receptor.
Identifier: GO:0031867
Synonyms: prostanoid EP4 receptor binding
Parent terms: is a prostanoid receptor binding
Aspect: molecular function
Evidence codes: ISO sequence orthology

Genes annotated directly (2):
- Fem1a (fem 1 homolog a): enables, ISO
- Fem1al (fem-1 homolog A like): enables, ISO
